Synaptic term: regulation of neurotransmitter uptake
Species: Homo sapiens
Database: SynGO expert annotations, shown on human orthologs
Identifier: GO:0051580
Parent terms: under neurotransmitter reuptake

Genes annotated directly (5):
- ARL6IP5 (ARF like GTPase 6 interacting protein 5): (Intact tissue, Non-neuronal tissue, RNAi / shRNA, Over-expression, IP + WB/MSMS, Y2H, Transmembrane transport assay) PMID 11242046
- DRD2 (dopamine receptor D2): (Intact tissue, Genetic transformation, Antagonist / agonist, Voltammetry assay) PMID 12223553
- DRD3 (dopamine receptor D3): (Intact tissue, Antagonist / agonist, Voltammetry assay) PMID 27393374
- FLOT1 (flotillin 1): (Cultured neurons, Non-neuronal tissue, RNAi / shRNA, Over-expression, Confocal, Electrophysiology) PMID 21399631
- SYNGR3 (synaptogyrin 3): (Cultured neurons, Non-neuronal tissue, Over-expression, Transmembrane transport assay) PMID 19357284
